microRNA set: AADN04002442.1
Species: Gallus gallus
Database: miEAA, miRBase Chromosomes precursor

microRNAs (1):
gga-mir-12288
